Transcription factor: Mafb (MAF bZIP transcription factor B)
Species: Mus musculus
Database: TFLink, small- and large-scale evidence

Targets (3651):
Sdr42e1 Fli1 Tut1 Tube1 Slc6a19 Stk36 Lrrc56 Tet2 Sgk3 Ints10 Rps8 Atp5f1a H2ac11 Samd9l Tbxas1 Cramp1 Lrrfip2 Cxcr6 Angptl4 Cacna1a Slc9a5 Ddx39b Prpf38b Hdac9 Armc9
Tafa2 Cntrl Cux1 Tcirg1 B3gnt2 Gnas Nup205 Unc119 Bms1 Rnf103 Dusp3 Stub1 Vps28 Tctn3 Matcap1 Naaa Mis12 Apba1 Shld1 Frmd4b Stau1 Naa15 Mapda Cnrip1 Hspa8
Dok1 H1f3 Ptp4a1 Prkacb Tmc8 Lta4h Kbtbd7 Gsta3 Vmn1r4 Ttc39a Qtgal Ndc1 Yipf3 Anp32a Lsg1 Tada1 Fam53c Mplkip Ptcd2 Trappc3 Sirt4 Pla2g2e Azi2 Nfyc H2ac10
Lmo2 Klf7 Ggcx Itgb2 Zfp715 Krr1 Naa35 Nlrp3 Akr1b10 Layn Dhx32 Itgal Blcap Wac Grk3 Kctd4 Arsg Eif2a Gadd45g Slc9a8 Tarbp2 Serinc3 Pip5kl1 Tmcc2 Scn2b
Prkcz Tnfrsf17 Gm14410 Eloc Rgs7bp Bcl10 Vapa Chd6 Sdhb Gls2 Ewsr1 Msr1 Homer1 Eftud2 Erap1 Agl Orc5 Tnip3 Dse Cetn4 Scpppq1 Pdlim5 Ppp1r9b Pyroxd2 Hectd2
Prpsap2 Lyz2 Dnajc13 Hspb7 Adamts6 Lat2 Wdfy2 Stat5b Timm23 Lamtor4 Flacc1 Mcts1 Sgo1 Ttpal Cdc6 Nedd8 Nup107 Fbxo36 Egln2 Dynlt4 Itprip Washc3 Mtpn Smg8 C2cd2
Dmxl2 Shcbp1 Rps12 Ints6 Rtl8c Gfap Mysm1 Gm10384 Vwf Palb2 Zbtb46 R3hcc1 Matr3 Pdgfc Lca5l Agpat4 Rpl38 Tmem268 Ubox5 Gngt2 Resf1 Med4 Hoxa3 Tbc1d15 Cdk8
Gpr85 Megf8 Cysltr1 Tpm4 Myef2 Mrps21 Ftsj3 Lilrb4b Mrc1 Ece2 Plxnc1 Nuggc Cd300ld3 Ppp1r7 Glo1 Serbp1 H2ac8 Ubl3 Muc1 Abl1 Lcp2 Abcb7 Pth Ndufv2 Naa25
Sh2b3 Pigl Clec4a2 2310022A10Rik Vcam1 Zfp516 Laptm5 Mbnl1 Cox15 Pfkp Anapc16 Fadd Rps3 Sbsn Ptpn18 Creb5 Serhl Impact Akap7 Epsti1 Lyrm1 Zfp871 Klhdc9 Tsku Trpm8
Sass6 Zfp26 Rad54l2 Slc26a9 Lrp12 Zbtb44 Sugct Ubr3 Lyplal1 Def6 Lrrc49 Slc43a2 Gm3625 Rasgrp4 Tbpl1 Lrtm2 AA474408 Mthfr Ppp2r5e Ctdsp1 Baz2a Myo1b Armc1 Chid1 Zfp266
Bach1 Nisch Pkn3 Mindy1 Thoc1 Trim41 Pld3 Rusc2 Clec4a3 Defb30 Tecpr2 Lratd2 Naip5 Osbp2 Slc39a14 Arid5b Tm2d2 Tmem242 Lipa Popdc2 Klk1b1 Myc Cry2 Wdr89 Pgrmc2
Sidt2 Gm15557 Pde4b Clk3 Pard6a H3c2 Aif1 Calhm5 Ube2e3 Pelp1 Lrrc20 Ajuba Cd5l Rab5c Rbbp9 Prr14 Gna15 Dipk2a Fh1 Hivep1 Heg1 Tmem109 Slfn3 Slc25a17 Pigq
Lims1 Pelo P2rx6 Cdk5rap1 Tyrobp Sp1 Clec4b1 Aptx H2bc14 Cdk7 Tmem208 Slc48a1 Zfp110 Gm10644 Trim30d Ccdc93 Fam131b Cd200r4 Fktn Fnbp1l Fbxw7 Ifngr1 Ifi203 Rpl5 Raet1e
Thop1 Arid4a Hnrnpr Ccnt2 Tlr4 Slc16a14 C3 Steap3 Tmem204 Prkcb Vmp1 Pex11b Gle1 Mepce Midn Jun Nsl1 Pop1 Mgst1 Cep63 Glud1 Plekhh3 Phf14 Tnf Pptc7
Ss18 Tfe3 Tmsb4x Smad6 Xndc1 Trim17 Cpeb1 Rptor Gtf2a1 Smim12 Fermt3 Pcdhga12 Arhgap18 Mafb Abcb6 Opa1 Cfap46 Ttc21b Zscan22 Ccnd3 Lcmt2 Fam91a1 Pagr1b Myo1c Sec22b
B3galt5 Nkiras2 Rbms1 Usp12 Abhd17b Mlst8 Nlrc4 Gdi2 Yes1 Ankrd46 Marveld1 Oas3 Zfp456 Zfp994 Ninj2 Bcar3 Slc6a6 Atf6 Evi5 Stx18 Hmox1 Map3k15 Saxo2 Fhdc1 Entpd7
Vsir Dus1l Kdm4c Pyurf Ogfrl1 Glmp Hdhd5 Rgs18 9930022D16Rik Fkbp3 Acox3 Ghitm Tex2 Zfp113 Itgb1 Zp1 Vgll4 Lmo4 Mmp10 Brpf3 Manba P2ry13 Slc7a11 Crem Mtf2
Slc25a12 Calm3 Nectin4 Ddx18 Gga2 Acot2 Plekhg2 Rassf3 Akr1b8 Wbp4 Hmgn5 Gtf2e2 Pdrg1 Sppl2a Ccl8 Irf5 Smc1a Loxl3 Ndel1 Pcnx1 Ptbp2 Malt1 Gphr Slc75a1 Eif4g2
Paqr7 Calml4 Aaas Bnip3 Rasal2 Rnf5 Rpl15 Hnrnph1 Wdr7 Tppp3 Fate1 Myo1f Celf2 H2-T10 Tm7sf3 Prr33 Trex1 Xrn1 Ufl1 Rab3gap2 Gclm Cacnb1 St6gal1 C3ar1 Slc35e3
Tfap4 Serpinb12 Rufy3 Slc14a1 Acsl3 Dcun1d1 Angel2 Pik3cg Rnpc3 Arhgef1 Ppp6c Pom121 Septin9 Mib1 Eogt Angptl3 Trp53rka Tmem259 Ppp1cc Rpl8 Syne3 Dusp6 Snapc1 Trpv2 Catsperg1
Tefm Sypl1 Rtcb Timm22 1500011B03Rik Inpp1 Acin1 Kcnk13 Rubcnl Umps Prex1 Txndc17 Fezf2 Rps5 Zfp407 Zbtb7a Dhrs9 Cgas Mycbp2 Csf2rb Aup1 Mrps31 Rbm47 Clcn3 Plekha2
Rpp30 Rftn1 Ado Rab8a Cd5 Ifi204 Dusp23 Zfp759 Zfpl1 Ssrp1 Slc25a45 Niban2 Commd2 Ube4b Capzb Cimip5 Dnajc14 Yipf7 Htr2b Tnrc18 Coro2b Mnat1 Cfap45 Mmp27 Ddx20
Senp1 Ints5 Lrrc57 Rhno1 Il1r1 Cyb561a3 Slc67a1 Tedc1 Ccdc122 Mt1 Idh2 Mllt10 Inpp4b Ilk Gtf2h2 Crls1 Wrap53 Ptpn21 Gdi1 Dipk1a Oxsr1 Ddx47 Pmvk Anxa1 Abcc2
Gas7 H2-Eb1 Tmem144 Znrf3 Lrp1 Dis3l Brd2 Kctd6 Map3k7 Washc2 Asb15 Dnase2a Mzt2 Scimp Rab7b Zfyve26 Lpin3 E2f1 Cndp2 Bcl9 Dhx57 Mrnip Mmp9 Tlr9 Zfp975
Pmf1 Rubcn Vps53 Mthfsl 9130230L23Rik Tmed5 Zfp770 Prdx1 Elf4 Rps6ka4 H1f8 Hacd4 Micu3 Rgs9 Ccl4 Slc38a3 Cd300ld Ccni Hist1h2ap Pld2 Rab5if Coro1a BB014433 Rrm2 Lix1l
Ttc8 Ipo4 Slc6a8 Slc26a11 Arhgap26 Zfp62 Zc3h7a Ankrd40 Manea Pdcd6ip Ereg Pcca Napg Rbm45 Cops7b Pex12 Nudt4 Itgb1bp2 Polr2a Ndufa5 Aatk Fbxl14 Gm2174 Cwc15 Snrnp200
Snx32 Socs5 Nrbp1 Csf1 Gpr35 Coq5 Wrn Camta2 Bri3 Casp8 AB124611 Hsd17b12 Fam162a Haus5 Aoah Akt1 Plscr3 Klhl33 Asap1 Ssr2 Pdap1 Wipi1 Dnajc8 Ephx1 Ticam1
Sirt1 Hpgds Ifi209 Oas1g Tnfaip6 Sirpa Lpcat1 Bcl2a1d Pla1a Il4i1 Baz2b Tmed2 Slc27a4 Hoxa9 Drg2 Mif4gd Stag1 Aars2 Recql Tcf4 Plxnb1 Ccdc59 Armcx3 Nemp2 Trps1
Smurf2 Dnajc19 Sfr1 Flrt3 Galnt2 Nat9 Zfp251 E2f4 Tarm1 Cd53 Entpd1 Xpo6 Clec4a1 Relt Eef1akmt4 Tmbim1 Adgrg2 Psap Fbxl18 Cenpo Hspa14 Xpot Fkbp5 Angpt2 Cdon
Kcna6 Ddx55 Lrrc27 Spout1 Clta Rnd2 Tcaim Primpol Uba5 Hcls1 Rnf11 Slc18a1 Mtg1 Slc60a1 Cdc25a Asnsd1 Tmbim4 Fubp1 Blm Fgl2 Pole4 Zfp408 Lyn Ptk2 Homer3
Ift56 Arhgap1 Nav2 Evi2a Gli1 Cox14 Ptpn5 Crcp Itpripl2 Rita1 Aff1 Dusp4 H2ac12 Abca6 Stk38l Esyt1 Man2c1 Yipf4 Sec61b Erich1 Oxsm Coq8b Ube2k Sag Creld1
Cdiptos Gsn Il7r Klra2 Pald1 H2bc21 Tpra1 Cxcl5 Zfp267 Ndufs6 Gtpbp4 Tef Adi1 Selplg Zfp945 Apmap Phtf2 D5Ertd579e Elp4 Ccdc88c Supt3 Dtd2 Timm44 Acss2 Rprd1b
Ercc6l2 Dctn5 Arhgap31 Smim35 Ddost Tceal9 Adh5 Cd68 Them4 Tab1 Sertad2 4930564D02Rik Asic5 Coq3 B430305J03Rik Hacd3 Dnmt3l Myg1 Cybb Eng Slc9a1 Rev3l Rmi2 Galnt11 Arrdc2
Havcr2 Large1 Rnf128 H2az2 1810062G17Rik Elmo3 Zfp653 Sft2d1 Synj1 Dusp15 Rac1 Hsd3b7 Tmem131l Cytip Slc7a9 Zfand5 Psma2 Dennd2c Edn1 Vps36 Kif13b Pitpnc1 Ptov1 Atp8b4 Zfp367
Pskh1 Psmc1 Slc39a13 Rps6ka3 Enox2 Fam216a Asb6 Zfp40 Rock2 Rbm43 Zkscan8 Bet1 Ammecr1l Ttc19 Tnfaip8 Blnk Znrf1 Oxnad1 Ndor1 Ugt1a6b Haus8 Mettl17 Nmt1 Mapt Bltp1
Ptpa Ccdc12 Timm10 Cdc42ep4 Gpt2 Fam120b Prune1 Rcor2 Vps33b Zfp362 Zfp324 Irak2 Stard5 Trappc5 Slc25a5 Ripk1 Akr1a1 Morf4l2 Tmem260 Ankrd13d Polr2l Ap2m1 Dyrk3 Arid3b Trmt1l
Mrpl17 Herpud2 Gpr108 Atxn2 Txnl1 Rad52 Ptrhd1 Mapkapk5 Rb1cc1 Synj2 Ccdc186 Cdc42 Zc2hc1a Nek4 Sbds Cdk4 B9d2 Myl12a Klk1b9 Proser1 Bckdha Jdp2 Casp1 Mrps18c Syk
Ttc27 Adrb2 Ro60 Gm11146 Kif3a Ptges3l Rsbn1 Sik3 Fem1b Hmga2 Aftph Ugcg Eef1d Mynn Eif4e2 Sec63 Numbl Tmem167 Atp1a2 Gucd1 Tsen2 Pgk1 Tbc1d16 Mtmr4 C130050O18Rik
Ndufab1 Klhl9 Pou2f1 Pde4d Eif5a Slc30a7 Gm43738 Ssbp2 Tkt Tnnt1 Srrm1 Ss18l2 Zfand3 Ptk2b Pold3 Wdfy1 Emc2 Mrpl24 Cd300lf Actb Kmt5a Cdkl2 Lin52 Cd74 Cttn
Cmpk1 Polg Mx2 Dars2 Rasa1 D830039M14Rik Cd244a Eapp Wdtc1 Fam167b Thumpd1 Pdk1 Tcta Tank Arrb2 Scfd2 Irak4 Ccp110 Golga4 Rab1a H2-T24 Trnau1ap Golim4 Map3k1 S100pbp
Tnfrsf13b H2bc4 Tsn Tbc1d25 Lysmd1 Ywhaz Dusp18 Amhr2 Gba1 Ms4a6c Poldip2 Tbc1d7 Itga1 Pfkl Zfp667 Rbbp6 Pogk Mapkbp1 Ms4a4c Chd9 Cops3 Trim32 Thra Arrb1 Tk2
Gja1 Mrpl14 Mid1 Elavl1 Ushbp1 Mrpl1 Mrm1 Sds Ptpre Tspan4 Ppp2r5a Gcnt1 Cttnbp2nl Stoml2 Mndal Alg9 Kiaa1522 Mfsd12 Cdk19 Bcl2l2 Ube2f Znhit3 Agap1 Alg2 Oit3
Psmb2 Lmbrd1 C2cd3 Snrnp48 Fbxw10 Arhgef6 Nhlrc2 Rint1 Ptpn22 Adgre4 S100a10 Bbs9 Slc33a1 Kctd13 Tex14 Zfand6 Kctd12 1700001O22Rik Utp25 Poc1a Glipr1 Aldoc Traf5 Vezt Fbxo4
Wdr43 Fbxo33 Ercc6l Naif1 Rasl2-9 Utp20 Tasl2 Mcub Rufy1 Cmtr1 Mcm7 Gpn3 Tcn2 Hsd17b10 Fam13b Pik3cd Il1rn Mettl18 Ccdc88a Ubl5 Lctl Frg1 Arpc5l Emp3 Psmc5
Gm19684 Dnai4 Ciao2a Dmwd Poldip3 Ero1a Rgs14 Stk24 Ppp3cb Msh6 Jrkl Khk Atp6v0a1 Rin3 Rnase4 Tlr5 Elp1 Il4 Ccl9 H2ac7 Flot1 Palm3 Cd300lb Capza2 Aicda
Lrrc25 Mdh1 Pxn Edc4 Inpp4a Cdk9 Scel Pf4 Eno4 Tomm22 Lasp1 Itga6 Ggt5 Washc1 Dner Dip2b Polr3h Arl2bp Recql5 H2bc7 Hs6st1 Pcbd2 Cxcl10 Zcchc4 Marchf5
Exosc4 Bcl2l11 Tyw5 Tcf3 Tns1 Gspt1 Pgghg Snapc2 Fam43a Tmem79 Scn1a Dnajc11 Prkag2 Metrnl Eloa Cfh Mrps27 Abhd13 Slc9a9 Meig1 Gnpnat1 Caap1 Kcnq3 H2ac13 Klhl35
Ciao2b Madd Tbcd Fry Plin2 Phf1 Garin1b Mix23 Stxbp5 Agbl5 Papola Ubald2 Ttc4 Sumo3 Tmem167b Nup88 E2f8 Acad11 Raly Gatad2b Sh2d6 Erlin2 H2ac20 Cox16 Odf2l
Kif5b Bahcc1 Arsb Ubqln1 Cfap210 Eid2b Ppih Glyat Polr1c Eml6 Eif2s2 Asgr2 Mterf2 Anxa3 Bbs12 Mgat5 Ptprc Misfa Plekho1 Hhex Uqcrq Fam107b Nemf Zfp950 Mybphl
Magi2 Rfxap Med16 Man2a1 Hspd1 Gtpbp1 Mpp7 Rbm26 Neil3 Pbx2 Oxr1 Fech Iba57 Trim7 Galnt10 Ube2j2 Etv1 Ube2q2 Tubb5 Rbsn Gng11 Nup43 Zfp316 Trim27 Kcnh3
Bcl2l1 Tatdn3 Slmap A930003A15Rik Nxpe5 Tmem154 Camsap2 Fhod1 Htra2 Akirin1 Osgepl1 Akr1c13 Lifr Foxp1 Mib2 Ccl2 Gadd45b Tomt Sh3bgrl3 4933430I17Rik Kif21b Zfyve1 Keap1 Acp7 C1qc
Litaf Arl5a Abca1 Cd44 Vav3 Ctdspl2 Csf2rb2 Lars1 Slc34a3 Ifih1 Ddx3x Skil Exoc4 Airim Tpcn2 Apba3 Susd1 Rnaseh2b Synrg Otulinl Igfn1 Prkaa1 Satb2 Setd5 Ahcyl2
Slc39a3 Arl1 Usf2 Ptbp1 Rps6ka2 Xrn2 Rsl1 Gm10392 Api5 Kdm3b Eif3d Katnal1 Rragc Rgs3 Etl4 Fos Mcf2l G3bp1 Clptm1l Hspb9 Mrpl39 Dennd1b Cdc123 Nolc1 Ccr5
Cxcl2 Polr1h Gmcl1 Zfp384 Ttc5 Lsm3 Npdc1 Tenm2 Zcchc8 Slc25a51 Cdk1 Ktn1 Mlf2 Nfam1 Cfap97 Stx7 Igsf6 Elk3 Snx7 Casp4 Clec1b Eif4e Tspan14 Cep95 Copg1
Elmod3 Cts7 Lrrk1 Pip4k2a Snx10 H2ac4 Ptger2 Cep85l Ifrd1 Rhoq Samd1 Tsen15 Irf2bpl Fdps Rnf32 Smad3 Zfp541 Eef1g Chd7 Slamf9 Il10ra Eif4a2 Zfp738 Gm12353 Gstm1
Add1 Rhoa Gstm4 Phospho2 Snrpc Shc1 Pla2g10 Plekho2 Golph3l Ap1ar Cdkl4 Tcf12 Maml3 Zc3h18 Usp54 Tor1aip2 Mfap1b C1qb Ankfy1 Gapdh Fuca2 Gm49342 Mettl8 Med13 Tut4
Gopc Brcc3 Vgf Ifitm2 Selenop Bnip3l Tmem203 Lrrc8d Serpinf1 H4c1 Sdhc Peds1 Itgb5 R3hdm1 Elp5 Zfp943 Kif23 Zeb2 Pnpla7 Nsmce2 Smarca4 3300002I08Rik Lsm11 Marchf10 Bpnt2
Hmgxb4 Ppp1r12b Cnot6l Cd180 Tbc1d13 Naa20 Cd14 Cpeb4 Hnrnpl Tnip2 Zfp605 Ccdc62 Tlcd3b Hemk1 Nod2 Sin3a Tsc2 Kifap3 P2ry10b Iqch Pask Tmem164 Gm5444 Asph Mmp8
Nmd3 Ift140 Mapkap1 Sac3d1 Commd1 Dhx16 Emc7 Folr2 Mboat7 Vps4b Igf1 Acot4 Ppp1r12a Cuedc2 Dazap2 Wrnip1 Spata2 Pi4k2a Magt1 Banp Wdr62 Nsfl1c Or51r1 Itgb8 Zwint
Ralgds Cd47 Zfp341 Lsm14a R3hdm2 Fbxl9 Trp53rkb Ppp6r1 Naip6 Hsf2bp Mtmr6 Soat1 Tubb2a Adat1 Gusb Vipas39 Snrpd3 Nap1l1 Lsp1 Rab32 Tlr13 Kat2b Adat3 Zfp422 Susd3
Exoc1 Cep250 1700069L16Rik Rnf168 Gramd1b Vcan Gtpbp6 Ift172 1810024B03Rik Lrmda Lpar6 Exo5 Cnot10 Cast Phldb1 H2-T22 Slc36a2 Trp53i13 Cdk5rap2 Nme1 Rnf4 Rgs1 Pla2g6 Clec10a Gm20390
Pex14 Slc4a11 Unc13a Anapc7 Cops2 Gm20662 Fcmr Stxbp4 Gstp1 Aldh1l2 Hipk1 Eci2 Rab27a Tdg Dpagt1 Mgat1 Tmem255a Mapkapk2 Adnp2 Uchl3 Folr1 Adam8 Ca9 Ssb Ing5
Nbeal1 Fam3c H2bc18 Ndufaf6 Ank Mef2c Ccne1 Slc39a6 Pnkp St3gal3 Cd99l2 Gm10642 Fbl Mdm2 Fam193b Fastkd5 Cyp2s1 Rab35 Tlr6 Rcan3 Pag1 Map2k3 Tmem42 Ifit2 Tmem87b
Arl14ep Dnajc1 Aen Foxb2 Rpl37a Plekhm3 Nars1 Vamp1 Xntrpc Stambpl1 C1ra Snrpd1 Cass4 Hoga1 Rabggtb C5ar2 Vmn1r39 Prn Sgsh Zfp60 Sowahc Kcnk6 Il2rg Dennd4c Tuba1c
Trappc14 Gm5431 Arhgef2 Sdcbp Pik3r1 Ifitm3 Ldhb Katnip Kif1b Rad9b Septin11 Alg5 Myh10 Rad23a Fahd1 Tbc1d9b Prkar1b Dhx8 Nf2 Tmem140 Lsr Rida Fam110a Dhx33 Repin1
Nsa2 Cyb5r1 Tnpo1 Ywhah Znfx1 Capn8 Arl15 Ctsh Adrm1 Rhbdd3 Snx27 Prodh Pfkfb4 Ddx19a Ap2b1 Ift46 Tmem229b Ehd1 Sec31a Fer Adgre1 Tmem123 Slc4a1ap Trio Cox11
Dclk1 Vdac1 Snx9 Arhgap15 Vdac2 Rtn3 Trim44 Cds1 Zcchc2 Lrrc8b Gtf2i Ferry3 Ccer2 St6galnac6 Dclre1a Gmds Tpp2 Lgals3 Spg7 Dnajb14 Rin2 Pfn1 Cul4b Nop58 Jmjd1c
Epc1 Snx14 Irgm1 Ccdc134 Zfp821 Pkn2 Pdia6 Mki67 Usp22 Ptger1 Rell2 6030452D12Rik Tfec Arhgap12 Glrx Rsad2 Gstcd Dtx3 Adam33 St18 Mctp1 Tlr1 Gpr137c Rce1 Rtn4
Bst2 Eif3f Dhrs3 Ago3 Grn Ccnd2 Lrrc10b Dhfr Manf Dock3 Dennd4b Rsbn1l Lhx1 Wdfy4 Nfkbid Smad7 Lyl1 Klc1 Thrap3 Elapor1 Rbms2 Hycc2 9430069I07Rik Gm14548 Agtrap
Cep57l1 Fundc2 Rad23b Spg21 Med6 Stab2 Npc1 Cpeb3 Rnf141 Cyrib Cd28 Rtraf Ccdc97 Ipmk Ypel5 Ctsk Rab21 Prpf8 Xtbd1 Cdca5 Wdr81 Mlh1 Spry4 Brap Fkbp1a
Nt5c2 Adra1a Psma3 Fkbp7 Plcb2 Tmem209 Cdkn2d Bcl2a1b Cx3cr1 Soat2 Psmb8 Phip Aldh6a1 Ndufs5 Zfp426 Gorasp2 Ppargc1b Nfkbie Hells Zfp398 Il1a Eif4b Commd5 Gzf1 Tec
Vwa5a Arhgap24 Gmeb2 Gm10382 Isy1 Slc25a39 Sla Serpinb6b Gps2 Mrpl33 Apobec1 Cdc16 Cyth4 Sgms1 Oacyl Basp1 St3gal5 Shc4 Ier2 Or6c3 Nampt Ciz1 Heatr6 Cpsf2 Srpra
Slc35f2 Ift57 Caprin2 Slf1 Gprc5c Sugp2 Rnf8 Usp3 Zcrb1 Kdm4b Rad51ap1 Rrp8 Nfkb1 Nxf1 Ptges3 Ogg1 Slc68a1 Thbd Fpr1 Trim80 Shfl Cd164 Dock1 Tnfrsf26 Ccl24
Clec4a4 Zfp825 Cd52 Abr Acot9 Ttc24 Trim11 Nox1 Tmed1 Rtca Ang Rcbtb2 Ppp1cb Creg1 Urm1 Pxmp4 Nsun6 Cfap97d1 H2ac18 Cd72 Birc6 P2ry12 Sparc Arpc3 Cd300e
Abcb4 Gbp5 Patj Gnb1 Pigs Mdm4 Snx5 Extl2 Chmp2a B2m Misp3 Zbed6 Tle3 Slc25a22 P2ry6 Uimc1 Itsn1 Pcdh12 Mrpl44 Svip Ece1 Prkci Nup58 Armc5 Shisa5
Mars1 Tmem25 Gyg1 Atp1a3 Plekha4 Mfsd6 Haspin Marchf8 Ntpcr Aldh1b1 Gm26920 Acbd4 Hscb Scrib Aqp9 Sardh Hyal1 Nsun4 Stk40 Zfp764 Mitf Ccnf Slc39a8 Tmem11 Eprs1
Cenpa Exosc3 Szt2 Elp3 Nphp1 Msh3 Gm11042 Sec14l2 Slc7a2 Sbno1 Akap13 Med24 Snx18 Chchd2 Ap3m1 Ncapd2 Ctsl Tmem100 Sec14l1 Snu13 Dnajc10 Ide Ly96 Atp13a3 Pnpla8
Eps15 Ppm1h Ppfia4 Tmcc3 Mis18bp1 Hras Dnajc5b Jag1 Nkiras1 Tapbp Tiam1 Ms4a6d Smg7 Pou6f1 Wdr37 Ssmem1 Mrpl48 Tmem69 Hmgn2 Zfp148 Nrep Wdfy3 Cks1b Tmx4 Clic1
Per1 Vps9d1 Iigp1c Hmg20b Tlnrd1 Maml2 Tedc2 Sema3b Gak Hectd3 Adam9 Ppp3ca Poc5 Kctd10 Casp8ap2 Ptdss2 Vps51 Map4 Pros1 Pak4 Gm27029 Dusp12 Tmx3 Drc8 Zmiz1
Inka1 Sh3glb1 Kynu Unc80 Zfp608 Fam133b Zscan2 Mex3b Ipo11 Slc25a26 Ivd Kdm4a Ly6e Atg7 Eef2 Dpm3 Cav2 Ifit1bl2 Mcph1 Psat1 Trf Rnf149 Fgd4 Gm10964 Kbtbd4
Arhgdib Ythdf2 Sat1 Ptafr Chuk Cul5 Mrpl11 Rab28 Trem2 Top1mt Pex7 Tmem138 Uqcc3 Zfp580 Ice1 Pabpn1 Vma12 Rcan1 4933427D14Rik Atosa Asf1b Antxr2 Timm8a1 Cop1 Rpl10a
Ctla2b Gm16181 Itga4 Mro Zkscan6 Ncoa6 Abraxas2 Fcrl2 Arhgef19 Kcnc3 Calm2 Rapgef6 Mak16 Zfp235 Lilra6 Serpinb9b Igfbp4 Fam229b Oaz1 Hecw2 Mocs3 Nmbr Nucb1 Lsm6 Myo1g
Kat7 Anks1 Fhad1 Plec S100a4 Tnfaip3 Ikbke 2010315B03Rik Utp3 Ankrd37 Mbd6 Tnrc6a Ncf2 Pcna Adipor1 Nub1 Stx4a S100a3 Crot Zfp747 Gale Cstad Cited2 Tmem71 Ist1
Flvcr1 Rps21 Gipc2 Ctsz Ifi205 Smim3 Prmt3 Pip5k1c Ddx41 Gpr34 Rtp4 Ttll11 Zyg11b Dennd2d Cnot12 Helq Napa Ptgs2 S100a8 Polr1has Arfgap1 Icam1 Rabgap1l Calm1 Jmy
Fam78a Tmpo Crlf3 Ifnar2 Mrps2 Elp2 Cox7a1 Mrtfa H2ac6 Trim47 Lrrc74b Kat8 Rpsa Tm4sf5 Ftdc1 Pradc1 Arl2 Slc26a6 Bend6 Pigu Mtpap Eef1a1 Fads2 Agpat1 Rbl2
Eepd1 Scrn3 D16Ertd472e Psip1 Slc8a1 Limch1 Siae Mrpl3 Brd1 Hdac10 Camk2d Kctd5 Lyve1 Rps14 Nfe2l1 Epb41l1 Fcer1g 2410002F23Rik Nup155 Lpgat1 Cwf19l2 Ccdc40 Slc7a7 C1qbp B4gat1
Nap1l2 Rft1 Dtnb Prx Cdk14 Daglb Tent4a Psme2 Tbc1d1 Igsf10 Cltc Atg9a Ampd3 Anpep Gbp11 Styk1 Pxk Trim13 Psme4 Alkbh2 Zfp438 Twf1 Ccny Dohh Elmo2
Slc1a4 Zfp444 Pgs1 Il10 Spdl1 Tsacc Dus4l Arf4 Zfp458 Socs4 Alg13 Tubb3 Mesd Tpgs1 Sergef Cltb Mrpl41 Wipf1 Swt1 Ube2v1 Drc2 Cuedc1 Cln5 Zfp827 Fbxw8
Tsc22d2 Cd40 Fcgr1 Ube2l6 Mgst3 Otud1 Pnp Ints1 Nudt7 Mtmr14 4930550C14Rik Shb Ifi47 Hsd17b14 Kat6a Hipk4 Fosl2 Tfpi Ssr1 Il18rap Rtl9 Ube2e1 Myo7a Taf13 Pitpnm3
Gla Sh3bp5 Slc29a2 Bcas3 Bcl6 Meis1 Stk11ip Triobp Ppil1 Dtl Ctsc Tle4 Tm9sf4 Atp9b Lacc1 Slc45a4 Gm10722 Vamp4 Nop2 Vps4a Slc11a1 H1f5 Coro7 Bicdl1 Znhit1
Poln Usp28 Zbtb24 Slc29a1 Mx1 Kcnq1 Trim34a Zbtb6 Aebp2 Rara Acd Gnpda1 Dnmt3a Ebi3 Ercc1 Usp34 4931422A03Rik Ncoa4 Gm14305 Hnrnpd Trim23 Supt6 Slc9a4 Xbp1 Eif2d
Bank1 Sirpb1b Rnase6 Osgin1 Zfp658 Ubr1 Pi16 Prorp Mettl25 Rhoj Zdhhc5 Zfat Prkar2a Stk17b Ankrd17 Atf7ip Atg10 Egr2 Rab11fip3 Srgn Nup50 Zfp276 Fbxo42 Gna11 Ganab
R3hdm4 Nme8 Il1b Tnni1 Nrf1 Prkch Ctbp2 Phax Tgif1 Trp53 Luc7l2 Tfeb Wdr83 Skap1 Lmna Bbx Tigd2 Gca Txndc11 Pik3ip1 Vta1 Dvl3 Ric1 Zfp493 Crlf2
Ptpru Mtus1 Zfp106 Hsdl2 Bud31 Ctnna3 Fbxo5 Zfp948 Marchf1 Sec24d Ccm2 Focad Nr1d1 Gas2 Taco1 Dmap1 Nphp4 Prkce Zfp566 Cdkn1a Fra10ac1 Cyp51 Irf2bp1 Enpp1 Glg1
Kdm5c Ccl12 Usp6nl Celf1 Prnp Chordc1 Prkx Faap20 Azin2 Vps29 Hagh Pigv Ms4a6b Gxylt1 Cd36 Zfp652 Pira13 Gpr107 Aldh7a1 Zfp94 Zfp607b Mok Ube2j1 Terf1 Aar2
Lgals3bp Aim2 Fut10 Dnmbp Tpt1 Trappc3l Rps27l Rnf139 Dhx58 Gdf9 Scrt2 Noc3l Ifi35 Lpp Cib2 Jarid2 Ascc1 Mapk8ip2 Pcyox1l Nudt3 Suox Pitpnm1 Atp6v0c Afg3l2 Map3k4
Msh5 Zgpat Stx16 Rnf10 Igsf8 Trim16 Gfm2 Mettl9 Haus7 Pam Brsk1 Ascc3 Frk Tal1 Rbm34 Cpeb2 Il6 H6pd Zbtb37 Gm26965 Cp S100a11 Gtf2b Elmo1 Gm26938
Hk3 Akirin2 Gbgt1 Rusf1 Gnaq Arhgap10 Rtel1 Narf Lrrc8c Bach2 Ppm1j Snx1 Tex261 Gm6034 Tmem175 Gm5113 Fnbp1 Spag9 Rpl9 Clcf1 Ndufv1 Fcgr3 Tnfrsf12a Desi2 Scnm1
Rpl3 Dip2a Kctd18 Pcyox1 Lrif1 Plaa AU040320 Mpst Cr1l Apold1 Sesn1 Usp5 Lrrfip1 Zfp449 Btc Pde7a Ahrr Zfp513 Intu Nr0b2 Fam120a Six1 Gmfb Tia1 Srp14
Hlx Spa17 Tmem9 Ptdss1 Cd200r1 M6pr Picalm Ap1m1 Mapk14 Ndufc1 Cotl1 Ccdc174 Ecpas Mocs1 Abhd16a Copb2 Gm42957 Il23a Gpat4 Ift20 Wdr24 4930519P11Rik Marchf7 Irs2 Clec4e
A830005F24Rik Spmip7 Use1 Lpxn Dcst1 Ap1g1 Inpp5d Ino80 Pacrg Hgf H2-DMb2 Htra1 Gm5475 Calcrl H1f10 Irf4 Anxa4 Nbeal2 Neil1 Vps33a Zdhhc8 Ncf1 Hal Eif3b Nrros
Khdrbs1 Wdr12 Tsc22d4 Elmod2 Ndufb8 Tmtc2 Chst12 Foxn3 Cfb Fam111a Pla2g4a Nadk2 Scn4a Mink1 Atp6v1g1 Rpl32 Tmcc1 Pip4p2 Piwil4 Osbpl3 Gm4861 Tpd52 Slc25a15 Nod1 Ext1
Nceh1 Ncdn Med19 Gart Lst1 Cdkn2c Aldh8a1 Ppil2 Rreb1 Ube2m Atp5mc2 Ssbp1 Ensa Sema4d Gm9958 Poli Spp1 Gm29094 Gask1b Zcwpw1 Pum3 Csnk1g3 Iffo1 Purg Acap2
Cog5 Cct3 Txndc16 Cdk12 Myo1h Tsfm Mecr Eif4e3 Dgkz Pih1d2 Rapgef2 Syt2 Ccz1 Psmg3 Nck1 Pepf Dnaaf10 Polr3e Kcnab3 Jak1 Ints2 Mrpl32 C1qa Slc19a2 Slfn2
Spata7 Tma16 Alox5ap Ogt Krtap4-25 Rasa4 Zbed4 Rbm25 Fcgr4 Strada Ctnnd1 Tram1 Ccin Aanat C1galt1 Gin1 Arl5b Clec12a H2ac15 Fbxo7 Tspyl4 Bola1 Cd82 Phxr2 Cox18
Ccnd1 Helb Zfp68 Mroh1 Tgm2 Papss1 Ydjc Glcci1 Zscan25 Ifit1 Taf15 Klf4 Cdk15 Tanc2 Csgalnact2 Slc25a30 Tas2r41 Zfp628 Gpatch2l Ndufs3 Mia2 Exosc5 Hace1 Bcl3 Emp1
Tnfsf13 Olfml3 Opa3 Ptprd Siglece Trim30a Ms4a4a Fpgt Zfp141 Ttc39c Col27a1 Ugt1a6a Plscr2 Sys1 Atf5 Golgb1 Tsen34 Arhgap23 Tlr8 Haus2 Ust Erbin Mcl1 Btbd19 Laptm4b
Cenpl Dph3 C2 Ndfip1 Plscr1 Cdca8 Dot1l Fyttd1 Kiaa0100 Zfp595 Elf2 Rtf2 Mta2 Rnasel Ndufaf1 Pals2 Irf9 E2f2 Sema4a Atp8a1 Vps13a Frmd4a Parvg Mbnl2 Blvra
Spcs2 Ube3b Rnf41 Tubgcp4 Rab13 Afg1l Mrps35 Pbk Hspe1 Rcsd1 Polg2 Stab1 Pnpt1 Psen2 Pnrc2 Ms4a7 Kdm7a Lrrc75a Blmh Atp5mg Arhgap22 Cerkl Zfyve16 Ing1 Parp3
Tatdn2 Ahctf1 Septin10 Selenok Atp13a1 Ssbp3 Plac1 Nlrp1a Gmpr2 Zfp36l2 Ang2 Usp4 Pcdhgc4 Sp100 Washc5 Sbf2 Zfp457 Rheb Il1r2 Snupn Dpp8 Arhgef10l Hibadh Cyb5r4 Gm10961
Trappc10 Tnfaip2 Vav1 Fblim1 Srsf3 Clpb Nfia Suv39h1 Scai Fmn1 Yars1 Rcc1 Zfp963 Denr Lcp1 Elof1 Gtpbp2 Coxfa4 Pde8a Klhl20 Ddx24 Mrgbp Trim36 Gm16253 Wdr70
Ilf2 Gabbr1 Cbl Myd88 Vim Fam227a Spns3 Ifit1bl1 Psmc6 Man2b1 Krtap12-21 Gdpd5 Irf8 Hilpda Arhgef40 Zfp709 Lrpap1 Trbv31 Fam117b Abcb8 Synpo Plp2 Slc10a6 Il2ra Stmn1
Sap30bp Supt7l Zmat1 Rps19 Tpr Sfxn5 Rbm6 Ociad1 Kpna4 Fancc Dpysl5 Nupr1 Hnrnph3 Gbp7 Mocs2 Rbm5 Ncoa7 Clk2 Lamp2 Zfp703 Itprid2 Rps4x Preb Shank2 Eva1b
Gm20521 Rhot2 Coq2 Plpp6 Cd33 Pcp4l1 Bmf Mier1 Prkag1 Osbpl6 Mafg Gm20696 Gm10160 Uck2 Aip Ambra1 Atp2b1 Tiparp Arhgef37 Tmc3 Tirap Cd300a Mgat4a Upp1 Eml4
Snx2 Apoe Gpr141 Arhgap8 Zc3h11a Cby1 Snx3 Dph5 Tbc1d14 Brwd3 Atg16l1 Pepd Arfgef2 P2ry14 Stag2 Rab40c Bbs5 Tmem135 Scamp4 Mideas Dus2 Rab29 Ap5s1 C5ar1 Pea15a
Ca11 Hcar2 Zfp27 Fap Pafah2 Zfp69 Park7 Btbd8 Rasgrp3 Rrp1b Psd4 Wbp1l Tab2 Mmgt2 Fam98b Clpx Cct2 Clec2d Luc7l Elk4 P2ry1 Inip Tst Rmc1 Vps35l
Serf2 Lpin2 Zfp280d Rpf1 Evi2b Gpr84 Smad2 Ndufa9 Lilrb4a Trim30b Rassf5 Zfp974 Tomm20 Bacc1 Ifi211 Tmt1a Zmynd8 Ranbp9 Odf2 Atp6v1g2 Traf3ip3 Xrcc4 Lipn Kifc1 Ppig
Sec22c Ppp1r9a Slc8b1 Smarcc2 Depdc1b Idh1 Mdc1 Setbp1 Nfat5 Ric8b Zfp87 Pon3 Ppp2cb Mgst2 Kansl1l Pard3 Amz2 Zswim4 Nbr1 Fam168a Iqcc Plxna2 Trip12 Tigd5 Gramd1a
Prss50 Agtpbp1 Cd86 Alg3 Txn1 Fcf1 Col15a1 Slc16a11 Dhrs7b Mmp12 Usp35 Raph1 Stard3nl Trim2 Hacl2 Ghdc Fcna Ggta1 Fndc3b Afg2a Hmcn2 H2ac23 H2-T27 Rpgrip1 Gls
Efna1 Fam234a Rbbp7 Pltp Pias2 Rgcc Nabp2 Rxfp3 Hif1a Sil1 Ric8a Fndc3a Filip1l Plxna1 Aspa Mmp13 Smpd3 Yipf2 Zfp949 Nek9 Zfp91 Smim8 Son Abhd12 Haus6
Suco Rnpepl1 Rfk Prkd3 Marco Dynlt1 Slc35f6 Commd8 Sh3bgrl2 Tmem106a Snrnp35 Nde1 Fdx1 Ccnt1 Cdipt Mertk Unc13b Cog7 Aimp2 Ido2 Rhbdd1 Cfap54 Rbm17 Nup153 Wsb2
Afmid Bet1l Ahsa1 Npr1 H2ac22 2010109A12Rik Proca1 Mfsd11 Arfgef1 Dnpep Plekhm2 Slc15a3 Dpy19l4 Appl2 Aloxe3 Etv5 Brca2 Abraxas1 Parl Ranbp2 Whamm Cyp1b1 Hexa Pak2 Letm1
Prdx6 Naa80 Nkapd1 Usp21 Abcb1b Fam185a Fam32a Mllt11 Lfng Parp16 Timm50 Tmbim6 Gbp4 Tcf7l2 Xrra1 Rfc5 Zbtb20 Serpinb8 Tmem131 Abhd4 R3hcc1l Ccdc51 Fgd3 Spi1 Scml4
Hnrnph2 Fcgr2b Rps20 Sh3kbp1 Zfp637 Glce Plek Lsm5 Mtmr2 Slc23a2 Gckr Cbr2 Adck1 Fbxo34 Pcbp2 Uchl5 Idi1 Akt2 Cisd3 Pnrc1 Xpnpep1 Smarcc1 Klrb1a Me1 Tmem158
Tgif2 H2-T25 Gbp8 Dnajb4 Taf3 Hmga1 Irag2 Slco2b1 Spaca6 Stn1 Bin1 Adk Leng8 Exosc8 Lhfpl2 Smim19 Ca13 Ugt1a5 Ube4a Rab6a Tmem223 H2-T23 Dst Agmo Hmgb1
Cebpg Yju2b Irf2 Wfdc17 Xaf1 Pls3 Lrrc28 Hfe Kdm4d Trappc13 Rpl29 Lbh Rpl36 Cflar H3-3a Ctrc Zfp169 Gorab Nhlrc3 Galnt3 Neurl3 Ddx10 Foxk2 Or2ag2b Bcan
Chchd5 Zfp160 Ppt2 Swi5 Sdc4 Sgk1 Nuf2 Dock10 Hcfc2 Dnajc24 Ift22 Acaa1a Tma7 Cplane2 Ifi207 Plekhh1 Spata17 Ablim1 Fam131a Srrm2 Gbp9 Retsat Tent2 Sf3a3 Pex3
Sel1l Cdt1 Gm28044 Btaf1 Rnf183 Rtl8b Slc1a2 Ddx56 Mob1a Gpatch2 Trav10n Gtf2a2 Sqor Ccr3 Ms4a1 Atp8b2 Rps9 Phyhd1 Inpp5a Thtpa Abcc10 Gdpd1 Ramacl Lig4 Fdx2
Ccl3 Mast2 Rnf43 Cstf2t Lyst Eya3 Pole3 Psmd4 Gm20479 Rps7 Mapre2 Actrt3 Mtln Ulk2 Cox20 Trbv1 Cyren Elob Gfpt1 Sfxn1 Pkib Med7 Ldha Vnn3 Coa7
Ift27 Smarcd3 Senp3 Ly9 Ctns Dbt Zfp748 Nif3l1 Myo9b Zup1 Or5v1 Zranb3 Parp2 Phf11b Plxna3 Dcaf10 Rpn1 Ift38 Zmat3 Il7 Eif2b3 Tmc6 Dlec1 Cystm1 Smad5
Npas2 Dmpk Cxcr4 Trpm2 Rpl17 Elf1 Ptgr3 Usp16 Tsc22d1 Slc35f5 Ccr1 Ino80b Tnnt3 Gatc Cnot11 Slc35a5 Wdr4 Ankrd24 Setd7 Vps26a Morf4l1 Cybc1 Mad1l1 Abhd16b Trib1
Ccnc Dop1b Mtmr12 Gm9949 Rhobtb1 Xpc Hsf4 Smc3 Evl Setd6 St3gal6 Kcnab2 Abi1 Pknox1 Lair1 Rph3a Ttll9 Pdyn Prkn Mgam Glis2 Ndrg1 Wasl Lgals9 Gmfg
Snd1 Cirsr Samsn1 Nup93 Zfp300 Ppp5c Rhog Fbxw4 Ncf4 H2bc12 Bcl2l15 Tsr1 Hpn Rnf145 Rcc2 Adck2 Dok2 Trim26 Maged1 Ncor2 F8 Srxn1 Rnpep Atp6v0d1 Tpm3
Pycr3 Cideb Zbtb7b Micall2 Tlr7 Adcy7 Ankmy1 Ang6 Gpr19 Gm5468 Galk2 Mrps30 Prr5l Scarb2 Tob2 Ticam2 Ppm1g Fkbp2 Phyh Slamf8 Ecd Slc17a5 Polr3gl Ppp1r3d Iscu
Trabd Cog1 Mrps28 Sh3bp2 Itpkb Ppp2r2d Timm13 Tk1 Sdad1 Ltf Cd84 Ppa2 Ccl7 Nagpa Dhrs7 Gm5150 Knl1 Acvr2a Rev1 Serpinb6a Slc66a2 Efemp1 Vasp Ap5b1 Asl
Grb2 Pnp2 Secisbp2 Dglucy Tnfsf14 Nadk Nqo2 Lsm14b Hepacam2 Snrnp27 Tdrd5 Nucks1 Ubqln2 Clec5a Ccser2 Pdss1 Rplp0 Diaph1 Klrb1c Gm10549 Snx29 Mogat1 Cd59a Gins1 Aldh9a1
Gm20489 Wdr83os Aldh18a1 Zfp143 Slc7a8 Gpx1 Kcnab1 Iftap Eif3j1 Dyrk2 Asxl2 Zkscan17 Gm28041 Pcif1 Gpr146 Sestd1 Necap1 Zfp418 Cnot4 Hspa5 Enthd1 Sirpb1a Ly6g6d Uevld Cdc42ep3
Dclre1c Smdt1 Bod1l Bdh2 Gdf5 Taf7 Mpz Them6 Sptan1 Slc37a2 Mindy4 Vars1 Hes2 Clca4b Adar Rras Prdx2 Zfp146 Mief1 Ap2s1 Cdk20 Cirbp Arpin Cfp Pgpep1
Blvrb Rnd3 Mxi1 H60b Spop Gabarapl1 Alg8 Abcc3 Grcc10 Sh3gl1 Arhgap21 Pcdhgc5 Tinf2 Trim37 Atf1 Pcmtd1 Mnd1 1700064H15Rik Fam149b Hnrnpu Siglec1 Stxbp3 Rere Nckap1l Rad51
Ehd4 Trim69 Zfp1 Rbm39 Sirt6 Fbxl3 Asb1 Med8 Olfm1 Tsc22d3 Zfp157 Zg16 Hykk Cyld Smurf1 Mcrs1 Arap2 Atrnl1 Ier3 Csf1r Arhgap39 Sec24c Sik1 Ankrd12 Gpr137b
Cars1 Aarsd1 Slc7a1 Pcdh7 Lcorl Rsrc1 Eif3e Cluh Tmem101 Zc3hav1 Ifitm6 Nt5c3 Arap1 Clec7a Phf10 Srpk1 Eif4ebp1 Vps25 Tnfsf9 Slc31a2 Sdhaf3 Ppfia1 Ankle1 Cers6 Lrig2
Stat3 Tfip11 Ift52 Slc2a5 Abcc1 Gdpd2 Cdc42se1 Supv3l1 Atp5mc3 Arl8b Nol11 Spef2 Sos2 Txndc5 Rmnd5a Pdk3 Eps8 Kbtbd8 Rtn4rl2 Xrcc3 Sec13 Zfp207 Trpm7 Ankzf1 Limk1
Ccnyl1 Btbd10 Smyd4 Phf11 Fgf9 Dnaja1 Babam1 Dab2 Arf2 Slc35b2 Psmd1 Mfap1a Sucla2 Coro2a Rab4b Rundc1 Mtcp1 Zfp282 Eif1ax Gpr160 Ap4e1 Dtymk Tnni2 Phf21a Hdac4
Cep120 Hebp2 Zfyve28 Rarg Scaf8 Sh3bp4 Iah1 Ermp1 Prmt5 Rpl11 Slc38a12 Tln1 Frat2 Gm20547 E2f3 Id1 H2ac25 Spata6l Nck2 Nme6 Nop10 Rnf121 Pfdn4 Nkrf Rnf25
Memo1 Tubgcp5 Dcp1a Bag6 Pprc1 Cnot6 Lnpep Suds3 Crat Or10aa1 Dnajc5 Rab14 Dusp14 Pikfyve Nthl1 Phlpp1 Dimt1 Asic3 Tmem216 Clp1 Tenm3 Got2 Akt3 Als2cl Stap1
Rrp9 Slc25a42 Akap10 Kmt2a Gng2 Palld Zrsr2 Map2k2 Otud6b Slc16a6 Lpl Kif5c Rpl22l1 Ccdc163 Slc37a3 Gna13 Rap2a Gm17455 Pygb Ripk2 Ccnl1 Abt1 Lrrc40 Rxra Trim67
Fam76a
